Organism: Drosophila melanogaster
Source: FlyBase phenotype annotations (phenotypic class, or the anatomical structure affected)
Further genes annotated only to more specific terms: 1567

Genes whose perturbation gives this phenotype (19):
- odd (odd skipped): odd<1>
- gt (giant): gt<hs.PC> PMID:1576969
- Dfd (Deformed): Dfd<hs.PK> (heat sensitive) PMID:1350559
- caup (caupolican): caup<1> PMID:8892233
- Kr (Kruppel): Kr<00895> PMID:8174769
- upd1 (unpaired 1): upd1<M5> PMID:28305337; upd1<M5> PMID:3084105; upd1<C43> PMID:3082519; 2 more
- Antp (Antennapedia): Antp<Ctx> (ectopic) PMID:18367556; Antp<25> (somatic clone) PMID:3098627
- abd-A (abdominal A): abd-A<hs.PS> PMID:7956832; abd-A<M1> PMID:1911392
- kni (knirps): kni<2FKE.eve> (ventral) PMID:11518507; kni<2FKE.eve> PMID:11518507
- run (runt): run<28> PMID:3996753; run<28> (cell autonomous) PMID:3996753; run<28> (cell autonomous, somatic clone) PMID:3996753
- Pc (Polycomb): Pc<1> PMID:4007267; Pc<3> PMID:4007267
- hb (hunchback): hb<12> PMID:11518507
- hry (hairy): hry<49> PMID:2612375
- Abd-B (Abdominal B): Abd-B<r.hs> PMID:8105875
- Ubx (Ultrabithorax): Ubx<A.hs> PMID:10737765; Ubx<bx-W>; Ubx<B.hs> PMID:10737765; 3 more
- Antp::Scr: Antp::Scr<ASHC.hs> (heat sensitive) PMID:7900989; Antp::Scr<ASH.hs> (heat sensitive) PMID:7900989; Antp::Scr<G26.hs> PMID:8101003; 2 more
- Stat92E (Signal-transducer and activator of transcription protein at 92E): Stat92E<06346> PMID:8978055
- ara (araucan): ara<1> PMID:8892233
- exd (extradenticle): exd<unspecified>

Phenotype: mesothoracic segment
The second (middle) segment of the thorax.
Identifier: FBbt:00000018
Parent terms: is a thoracic segment
Child terms with annotated genes: embryonic mesothoracic segment (19); larval mesothoracic segment (335); mesothoracic nerve (21); adult mesothoracic segment (1455); mesothoracic neuromere (1); mesothoracic suture (3); mesothoracic pretarsus (1); mesothoracic segment anterior compartment (1)
